# chronic inflammatory response

Organism: Mus musculus
Source: Gene Ontology annotations
Aspect: biological process
Evidence codes: IBA biological aspect of ancestor; IDA direct assay; IEA electronic annotation; IMP mutant phenotype; ISO sequence orthology

Inflammation of prolonged duration (weeks or months) in which active inflammation, tissue destruction, and attempts at repair are proceeding simultaneously. Although it may follow acute inflammation, chronic inflammation frequently begins insidiously, as a low-grade, smoldering, often asymptomatic response.

Genes annotated directly (11):
- Ccl11 (C-C motif chemokine ligand 11): involved in, IEA
- Ccl2 (C-C motif chemokine ligand 2): involved in, IEA
- Gstcd (glutathione S-transferase, C-terminal domain containing): involved in, IMP PMID:31513609; IBA
- Nfkbiz (nuclear factor of kappa light polypeptide gene enhancer in B cells inhibitor, zeta): involved in, IMP PMID:31853061
- Camp (cathelicidin antimicrobial peptide): involved in, ISO
- Gm5849 (predicted gene 5849): involved in, IBA
- Gja1 (gap junction protein, alpha 1): involved in, ISO
- Vnn1 (vanin 1): involved in, IDA PMID:14966568
- Scn11a (sodium channel, voltage-gated, type XI, alpha): involved in, IMP PMID:31534133
- S100a9 (S100 calcium binding protein A9 (calgranulin B)): involved in, IBA
- Jmjd8 (jumonji domain containing 8): acts upstream of or within, IMP PMID:34957483

Further genes annotated to more specific terms (5):
Abcc1 Ahcy Cebpb Tnf Unc13d

Identifier: GO:0002544
Parent terms: is a inflammatory response
Child terms with annotated genes: granuloma formation (3); chronic inflammatory response to antigenic stimulus (2)
